# GGGGCCG

Organism: Rattus norvegicus
Source: miEAA, miRBase Seed family mature

microRNAs (2):
- rno-miR-128-1-5p
- rno-miR-128-2-5p
